Organism: Escherichia coli K-12
Source: Gene Ontology annotations
Aspect: molecular function
Evidence codes: IDA direct assay; IEA electronic annotation

Genes annotated directly (1):
- opgB (phosphoglycerol transferase I): enables, IDA PMID:6296144; IEA

GO term: phosphatidylglycerol-membrane-oligosaccharide glycerophosphotransferase activity
Catalysis of the reaction: phosphatidylglycerol + membrane-derived-oligosaccharide D-glucose = 1,2-diacyl-sn-glycerol + membrane-derived-oligosaccharide 6-(glycerophospho)-D-glucose.
Identifier: GO:0008960
Parent terms: is a phosphotransferase activity, for other substituted phosphate groups
